Germ cells, Embryoid body
Mus musculus, singleCellBase

Subtypes: Primordial germ cells
Papers: Single cell transcriptome dynamics from pluripotency to FLK1+_esoderm
Tissue: Embryoid body

Markers, PMID 31740535 (37):
- Capg (capping actin protein, gelsolin like)
- Zfas1 (zinc finger, NFX1-type containing 1, antisense RNA 1)
- Akr7a5 (aldo-keto reductase family 7, member A5)
- Apoe (apolipoprotein E)
- Acot1 (acyl-CoA thioesterase 1)
- Acer2 (alkaline ceramidase 2)
- Cdk2ap2 (cyclin dependent kinase 2 associated protein 2)
- Cdc42ep5 (CDC42 effector protein 5)
- Aldh2 (aldehyde dehydrogenase 2, mitochondrial)
- Aspscr1 (ASPSCR1 tether for SLC2A4, UBX domain containing)
- Cdkn1c (cyclin dependent kinase inhibitor 1C)
- Aldh5a1 (aldhehyde dehydrogenase family 5, subfamily A1)
- Col18a1 (collagen, type XVIII, alpha 1)
- Cpm (carboxypeptidase M)
- Cnot11 (CCR4-NOT transcription complex, subunit 11)
- Bst2 (bone marrow stromal cell antigen 2)
- Alox15 (arachidonate 15-lipoxygenase)
- Coro1b (coronin, actin binding protein 1B)
- Acot13 (acyl-CoA thioesterase 13)
- Crip1 (cysteine-rich protein 1)
- Ccno (cyclin O)
- Cox7a2 (cytochrome c oxidase subunit 7A2)
- Btf3l4 (basic transcription factor 3-like 4)
- 2410006H16Rik (RIKEN cDNA 2410006H16 gene)
- Acadl (acyl-Coenzyme A dehydrogenase, long-chain)
- Bckdha (branched chain ketoacid dehydrogenase E1, alpha polypeptide)
- Cldn7 (claudin 7)
- Cirsr (corepressor of RBPJ and splicing regulator)
- Crot (carnitine O-octanoyltransferase)
- Pierce2 (piercer of microtubule wall 2)
- Cenpw (centromere protein W)
- Ctps2 (cytidine 5'-triphosphate synthase 2)
- Bbx (bobby sox HMG box containing)
- Cmas (cytidine monophospho-N-acetylneuraminic acid synthetase)
- 2610524H06Rik (RIKEN cDNA 2610524H06 gene)
- Cdx2 (caudal type homeobox 2)
- Avpi1 (arginine vasopressin-induced 1)
